Organism: Homo sapiens
Source: Enrichr library DisGeNET
Set type: genes associated with a disease
Resource: https://www.disgenet.org

Genes (69):
COL1A2, NOX4, ACTA2, LIPA, SFTPC, CCN1, ENG, SPHK1, GJA1, FBN1, SMAD9, NFU1, BMPR1B, ATP13A3, SMAD1, AQP1, G6PC3, MIF, KCNK3, SPECC1L, ARHGAP31, BMPR2, IDUA, GBA1, MGP,
HLA-B, VAC14, FOXF1, COL1A1, CACNA1D, BANF1, FLT4, NOTCH1, TERT, MLX, CAV1, EIF2AK4, VEGFA, KCNA5, NFIX, SARS2, NOX1, LGALS3, ACVRL1, PAM16, SLC37A4, CBLN2, FGFR1, IL12B, PTGIR,
CHST3, FIG4, SMAD4, PDSS1, PTPA, COX5A, PTBP1, ATP5F1A, SOX17, SFTPB, SFTPA2, SOD2, FLNA, LIFR, KRAS, LIPT1, GDF2, ALMS1, TBX4

Set: Pulmonary arterial hypertension
